GO term: peptide butyryltransferase activity
Species: Bos taurus
Database: Gene Ontology annotations
Description: Catalysis of the reaction: butyryl-CoA + lysine in peptide = CoA + N-butyryl-lysine-peptide.
Identifier: GO:0140065
Parent terms: is a acyltransferase activity, transferring groups other than amino-acyl groups
Child terms with annotated genes: histone butyryltransferase activity (1)
Aspect: molecular function
Evidence codes: IEA electronic annotation

Genes annotated directly (2):
- EP300 (E1A binding protein p300): enables, IEA
- KAT5 (lysine acetyltransferase 5): enables, IEA
